calcium-independent cell-cell adhesion
Bos taurus, Gene Ontology annotations

The attachment of one cell to another cell via adhesion molecules that do not require the presence of calcium for the interaction.

Identifier: GO:0016338
Parent terms: is a cell-cell adhesion
Aspect: biological process
Evidence codes: IBA biological aspect of ancestor; IEA electronic annotation; ISS sequence or structural similarity

Genes annotated directly (6):
- A0A3Q1M3R3: involved in, IEA
- CLDN1 (claudin 1): involved in, ISS; IBA; IEA
- CLDN16 (claudin 16): involved in, ISS
- CLDN2 (claudin 2): involved in, IBA
- CLDN3 (claudin 3): involved in, IEA
- CLDN4 (claudin 4): involved in, ISS
